# [125I]LTT-SRIF-28

Organism: Homo sapiens
Source: DGIdb

Targets (5):
- SSTR5 (somatostatin receptor 5): agonist; GuideToPharmacology
- SSTR1 (somatostatin receptor 1): agonist; GuideToPharmacology
- SSTR2 (somatostatin receptor 2): agonist; GuideToPharmacology
- SSTR4 (somatostatin receptor 4): agonist; GuideToPharmacology
- SSTR3 (somatostatin receptor 3): agonist; GuideToPharmacology
